# Vaccinia virus infection

Organism: Homo sapiens
Source: DisGeNET, all sources
Class: Disease or Syndrome

Score below 0.1, mostly text-mined (25):
IFNG, MYD88, BCL2, CYB5R3, DUSP1, EXT1, HMOX1, IFNB1, IL17A, MCL1, SFTPD, TLR2, UQCRFS1, RIPK1, TM9SF2, ISG15, B3GNT3, RALBP1, TMED10, RIPK3, MPRIP, DICER1, IL23A, ZCCHC3, TMED10P1

UMLS: C0857841
